# obstructive lung disease

Organism: Rattus norvegicus
Source: Rat Genome Database disease ontology annotations
Further genes annotated only to more specific terms: 789
Evidence codes: ISO sequence orthology

A lung disease that is characterized by narrowing of pulmonary airways.

Genes annotated directly (8):
- A2m (alpha-2-macroglobulin): ISO PMID:2475424
- Ccno (cyclin O): ISO from CTD PMID:24747639
- Cdhr3 (cadherin-related family member 3): ISO PMID:32615023
- Foxf1 (forkhead box F1): ISO from CTD PMID:18421012
- Grk5 (G protein-coupled receptor kinase 5): ISO PMID:14565944
- Mmp1 (matrix metallopeptidase 1): severity, ISO PMID:11875051
- Nr3c1 (nuclear receptor subfamily 3, group C, member 1): ISO from CTD PMID:9926163
- Scnn1b (sodium channel epithelial 1 subunit beta): ISO from CTD PMID:27982104

Identifier: DOID:2320
Synonyms: obstructive lung diseases; obstructive pulmonary disease; obstructive pulmonary diseases; respiratory airway obstruction
Parent terms: is a lung disease
Child terms with annotated genes: asthma (682); chronic obstructive pulmonary disease (276)
